Organism: Schizosaccharomyces pombe
Source: PomBase single-locus phenotype annotations

Genes whose perturbation gives this phenotype (1):
- avt5 (vacuolar amino acid transmembrane transporter Avt5): avt5delta (deletion, Substance quantification) PMID:20388511

Phenotype: normal glutamine import
A cellular process phenotype observed in the vegetative growth phase of the life cycle in which glutamine import into the cell is normal (i.e. indistinguishable from wild type).
Identifier: FYPO:0001598
Synonyms: normal glutamine import during vegetative growth; normal glutamine import into cell; normal glutamine uptake; normal L-glutamine import; normal L-glutamine import across plasma membrane
Parent terms: is a normal amino acid import
